# NADPH-hemoprotein reductase activity

Organism: Xenopus laevis
Source: Gene Ontology annotations
Aspect: molecular function
Evidence codes: IEA electronic annotation

Catalysis of the reaction: NADPH + H+ + n oxidized hemoprotein = NADP+ + n reduced hemoprotein.

Genes annotated directly (2):
- por.L (P450 (cytochrome) oxidoreductase L homeolog): enables, IEA
- por.S (P450 (cytochrome) oxidoreductase S homeolog): enables, IEA

Identifier: GO:0003958
Synonyms: NADPH-ferrihemoprotein reductase activity; NADPH:cytochrome c reductase activity; NADPH:cytochrome P450 reductase activity
Parent terms: is a oxidoreductase activity, acting on NAD(P)H, heme protein as acceptor
